ACRYLAMIDE
Homo sapiens, DSigDB

Evidence: text mining of abstracts

Genes named with it (132):
- AATF (apoptosis antagonizing transcription factor): PMID 24274512, 21034518, 24755128, 23549850, 23549850, 23494216
- ABCA1 (ATP binding cassette subfamily A member 1): PMID 24400117, 20221557, 20187030, 22635042, 19705086, 20597647
- ABO (ABO, alpha 1-3-N-acetylgalactosaminyltransferase and alpha 1-3-galactosyltransferase): PMID 20873164, 22462000, 23870541, 24637072, 20849404, 23101384
- ACHE (acetylcholinesterase (Yt blood group)): PMID 23475318, 22893976, 23168079, 21989313, 24759047, 22922586
- ACOX2 (acyl-CoA oxidase 2): PMID 20461040, 22653906, 22200735, 24412623, 22943185, 24425976
- ACR (acrosin): PMID 22336280, 19478333, 24391004, 24391004, 21210084, 21861343
- AKR1B1 (aldo-keto reductase family 1 member B): PMID 21918380, 19333721, 23556484, 20507060, 23782947, 21218776
- ALB (albumin): PMID 21186827, 21681466, 22997164, 21812322, 22423488, 21858313
- AMY2A (amylase alpha 2A): PMID 22679787, 20435035, 20623432, 20826507, 22056539
- ANXA2 (annexin A2): PMID 22462247, 23796659, 23082878, 22493182, 22493182
- APEX1 (apurinic/apyrimidinic endodeoxyribonuclease 1): PMID 25048946, 21474795, 20026424, 20026424, 21396131
- APP (amyloid beta precursor protein): PMID 21490216, 21490216, 23776568, 20981445, 23432034, 24026238
- ASPA (aspartoacylase): PMID 22249969, 20928923, 22806501, 23646852, 23646852, 21436364
- ASRGL1 (asparaginase and isoaspartyl peptidase 1): PMID 24442710, 23018158, 23544711, 24093783, 19448978, 24003863
- ATP1A3 (ATPase Na+/K+ transporting subunit alpha 3): PMID 22669672, 22669672, 20213122, 21571540, 21455480, 23432034
- ATP1B1 (ATPase Na+/K+ transporting subunit beta 1): PMID 24308699, 22653906, 19941463, 22324413, 22543724, 22298459
- ATP8A2 (ATPase phospholipid transporting 8A2): PMID 22215549, 22709906, 20644710, 19700271, 21651479, 22623999
- AURKB (aurora kinase B): PMID 22053959, 23747281, 21842466, 21166646, 21166646, 22926231
- BBS9 (Bardet-Biedl syndrome 9): PMID 20371305, 22944737, 24274280, 22980859, 22328263, 24840449
- BCL2 (BCL2 apoptosis regulator): PMID 24279610, 23000771, 21901509, 24444450, 20536712, 20465949
- CASP3 (caspase 3): PMID 23994668, 24279610, 21777647, 19911373, 21055467, 22215003
- CDH2 (cadherin 2): PMID 22843394, 24441735, 24773064, 24331708, 20886123, 22312306
- CDKN2A (cyclin dependent kinase inhibitor 2A): PMID 20492013, 22371043, 22371043, 20885153, 23493941, 23493941
- CDT1 (chromatin licensing and DNA replication factor 1): PMID 20036636, 21885181, 20004175, 20004175, 24681756
- CETP (cholesteryl ester transfer protein): PMID 23760763, 22424025, 23691522, 24680225, 24113910, 23617853
- CFB (complement factor B): PMID 24410306, 24497201, 20567765, 24379680, 19899756
- CP (ceruloplasmin): PMID 23964357, 19959503, 23646852, 23675269, 23675269, 23675269
- CROT (carnitine O-octanoyltransferase): PMID 23079838, 22693895, 21989313, 19618265, 22928724, 22009859
- CSF2 (colony stimulating factor 2): PMID 24563413, 22607560, 24086846, 22801078, 23888418
- CSN2 (casein beta): PMID 20492286, 20225054, 23711664, 20015589, 21574090, 20502532
- CTSH (cathepsin H): PMID 21442550, 23427664, 21702054, 21801377, 20355018, 20355055
- CYCS (cytochrome c, somatic): PMID 21983982, 21890140, 22967650, 25066396, 22215003, 23068292
- CYGB (cytoglobin): PMID 22903709, 23256458, 20208391, 22392284, 24598282
- CYLD (CYLD lysine 63 deubiquitinase): PMID 22524007, 20629872, 24245319, 24708990, 24786659, 22047723
- CYP2B6 (cytochrome P450 family 2 subfamily B member 6): PMID 22211389, 22705327, 24681756, 22392284, 24598282
- CYP2C8 (cytochrome P450 family 2 subfamily C member 8): PMID 21978862, 20209648, 19769955, 24788432, 23256458, 20208391
- CYREN (cell cycle regulator of NHEJ): PMID 21322261, 24455479, 22109317, 21776804, 23685793, 19836915
- DDR2 (discoidin domain receptor tyrosine kinase 2): PMID 20809605, 23775423, 24519943, 25055032, 21542403, 21542403
- DECR1 (2,4-dienoyl-CoA reductase 1): PMID 24502850, 20070845, 19664954, 23064253, 22071286, 24598282
- DSC2 (desmocollin 2): PMID 21113023, 23203044, 22524007, 23755335, 20566050, 24607136
- EGF (epidermal growth factor): PMID 23939587, 23594070, 23636516, 24506198, 22871127, 23213974
- EGFR (epidermal growth factor receptor): PMID 21861809, 20729058, 20151670, 23889132, 20550212, 22888144
- EMCN (endomucin): PMID 20417283, 24677025, 24656305, 24656305, 21941224, 20130782
- ENO1 (enolase 1): PMID 20521270, 20521270, 23896393, 24324976, 21939426, 20974739
- ERBB2 (erb-b2 receptor tyrosine kinase 2): PMID 22907419, 21899062, 19797322, 22888144, 24386838, 24506198
- F3 (coagulation factor III, tissue factor): PMID 20210441, 21108134, 20445931, 23212331, 24737614, 21504004
- F9 (coagulation factor IX): PMID 21899045, 21655979, 21494865, 20734755, 23013644, 22897769
- FEZF1 (FEZ family zinc finger 1): PMID 24400441, 21727978, 23920053, 21703031, 24324825, 22526570
- FN1 (fibronectin 1): PMID 23939587, 23140998, 24441735, 24739819, 24738072, 22121055
- GCK (glucokinase): PMID 20131779, 21866549, 24552202, 24400117, 20805029, 23806357
- GPX1 (glutathione peroxidase 1): PMID 20158387, 21528708, 21988354, 20554629, 23538624, 20974739
- GSTK1 (glutathione S-transferase kappa 1): PMID 22642113, 23160981, 22458346, 20585349, 21625951, 20012117
- GTF2A1L (general transcription factor IIA subunit 1 like): PMID 23123027, 23104505, 22475746, 24024703, 21137980
- HBB (hemoglobin subunit beta): PMID 23261698, 23912834, 22561576, 22129237, 23829070, 23204292
- HEBP1 (heme binding protein 1): PMID 21633332, 21540084, 21540084, 23628792, 20585349
- HP (haptoglobin): PMID 21684222, 24019615, 24613938, 22098782, 23369383, 22219522
- HPD (4-hydroxyphenylpyruvate dioxygenase): PMID 21655979, 22642113, 23559202, 23013644, 23007996, 22718746
- HSD11B1 (hydroxysteroid 11-beta dehydrogenase 1): PMID 20097938, 23506430, 23041214, 23122967, 20709049, 24662777
- HSD17B6 (hydroxysteroid 17-beta dehydrogenase 6): PMID 21484424, 23827816, 20070845, 23226344, 20082374, 21806784
- HSPA4 (heat shock protein family A (Hsp70) member 4): PMID 21036080, 20835845, 24548239, 24524017, 23315792, 20465949
- HSPA5 (heat shock protein family A (Hsp70) member 5): PMID 22393307, 20536712, 20204278, 20204278, 21190589
- HSPB2 (heat shock protein family B (small) member 2): PMID 19878069, 23363036, 23510786, 20427712, 22648048
- IL6 (interleukin 6): PMID 23770252, 23336844, 20938440, 23283045, 22311408, 22311408
- INS (insulin): PMID 22095295, 24810472, 22081312, 22373818, 20036640, 20207780
- IRF6 (interferon regulatory factor 6): PMID 22484039, 20610646, 23167982, 22768214, 22308732, 24632519
- ISYNA1 (inositol-3-phosphate synthase 1): PMID 20874490, 20713430, 20713430, 24152103, 23215655
- KAT5 (lysine acetyltransferase 5): PMID 21637931, 20709049, 19762215, 23137417, 22233542, 23691522
- KIR2DS2 (killer cell immunoglobulin like receptor, two Ig domains and short cytoplasmic tail 2): PMID 21048523, 20166186, 22448271, 21240155, 23688547, 21979837
- LCAT (lecithin-cholesterol acyltransferase): PMID 23760763, 24171625, 23691522, 24113910, 23617853
- LCN1 (lipocalin 1): PMID 21998075, 21998075, 20025287, 22876671, 21773727, 20680564
- LDHA (lactate dehydrogenase A): PMID 21681955, 22058653, 23474203, 20870314, 23739677, 23739677
- LIF (LIF interleukin 6 family cytokine): PMID 21500217, 21811979, 21811979, 21276648, 21470419
- LNPEP (leucyl and cystinyl aminopeptidase): PMID 20353191, 22179144, 21154330, 21154330, 24886809, 23917318
- LTF (lactotransferrin): PMID 23513966, 21601917, 23410159, 20450875, 22304398, 24518347
- LYZ (lysozyme): PMID 22019387, 24861763, 21419750, 21994135, 20214627, 21727047
- MINDY3 (MINDY lysine 48 deubiquitinase 3): PMID 21553187, 20441921, 21949088, 24619032, 21314109, 22606001
- MMP2 (matrix metallopeptidase 2): PMID 22674130, 24376193, 21745137, 23906924, 21085107, 23404084
- MMP9 (matrix metallopeptidase 9): PMID 22674130, 25033650, 24376193, 21745137, 22911225, 23404084
- MPO (myeloperoxidase): PMID 23753570, 23466280, 23212331, 20373966, 24331422, 22104267
- MUC7 (mucin 7, secreted): PMID 24434639, 22167029, 22167029, 25033650, 19899756
- NDUFA5 (NADH:ubiquinone oxidoreductase subunit A5): PMID 21766870, 23226344, 20806251, 21664449, 21074838, 23858757
- NLRP2 (NLR family pyrin domain containing 2): PMID 23801378, 23356538, 20941747, 24379680, 24379680
- NSG1 (neuronal vesicle trafficking associated 1): PMID 22591064, 24992597, 20734998, 23745024, 24379680
- OPTN (optineurin): PMID 20357981, 21166646, 23399317, 22155077, 23889132, 20450371
- PCNA (proliferating cell nuclear antigen): PMID 23463548, 20734998, 20653344, 20653344, 19186039
- PDXP (pyridoxal phosphatase): PMID 23753570, 22104267, 22589192, 22589192, 22589192, 19954843
- PHB1 (prohibitin 1): PMID 19878069, 23510786, 20440860, 22324413, 20878074, 22311408
- PHETA1 (PH domain containing endocytic trafficking adaptor 1): PMID 21553187, 22989650, 21955507, 21894570, 24609273, 21364045
- PLA2G7 (phospholipase A2 group VII): PMID 21120452, 22252605, 22851997, 22851997, 24171625, 24674904
- PLCB4 (phospholipase C beta 4): PMID 20835845, 21917082, 23315792, 20146379, 20208391, 23082878
- PLG (plasminogen): PMID 23775548, 20435346, 20024920, 21664449, 20180903, 20180903
- PLXNA3 (plexin A3): PMID 22448271, 23075543, 20872004, 23218310, 23180548
- PNPLA3 (patatin like domain 3, 1-acylglycerol-3-phosphate O-acyltransferase): PMID 23439381, 24843697, 20804756, 20938440, 22515595
- POLD3 (DNA polymerase delta 3, accessory subunit): PMID 20178864, 22622441, 24293831, 20828775, 20375154, 23917318
- PON2 (paraoxonase 2): PMID 20709049, 19762215, 23137417, 22233542, 23930161, 23930161
- POTEF (POTE ankyrin domain family member F): PMID 21178972, 23565595, 21038350, 24410370, 21055467, 23286243
- PRDX1 (peroxiredoxin 1): PMID 23547159, 22585482, 22997164, 20440295, 22185356, 23112994
- PRDX2 (peroxiredoxin 2): PMID 21276001, 21276001, 22995066, 20002913, 21113122, 24681756
- PRSS3 (serine protease 3): PMID 20583010, 20445958, 22002793, 22972783, 20038085, 22157974
- PVALB (parvalbumin): PMID 19924836, 23504526, 24418147, 20597520, 22800655, 21890140
- REXO1L1P (REXO1 like 1, pseudogene): PMID 19664954, 21947011, 23354444, 23124725, 24199480
- RGS6 (regulator of G protein signaling 6): PMID 22185356, 24442786, 21218776, 22084934, 20656571, 21728028
- RHO (rhodopsin): PMID 23569770, 21704201, 21220171, 22447866, 23336844, 23468831
- ROCK1 (Rho associated coiled-coil containing protein kinase 1): PMID 19788893, 22200735, 22461426, 20939067, 24433489
- ROS1 (ROS proto-oncogene 1, receptor tyrosine kinase): PMID 24279610, 21777647, 24224177, 22324413, 23127597, 20715847
- SCARNA5 (small Cajal body-specific RNA 5): PMID 24444450, 23082878, 20734998, 20734998, 21855134
- SERPINA1 (serpin family A member 1): PMID 24266513, 21453573, 23376767, 23371439, 23685245, 20146816
- SHBG (sex hormone binding globulin): PMID 22591465, 22585525, 22585525, 23924738, 22228559, 22228559
- SHCBP1 (SHC binding and spindle associated 1): PMID 19795850, 23583947, 23499093, 21788029, 24274474, 23732799
- SLC25A16 (solute carrier family 25 member 16): PMID 21912921, 20435056, 21133151, 22702416, 22923115, 21615083
- SLC25A20 (solute carrier family 25 member 20): PMID 22982175, 20931968, 21461579, 20045670, 23356538, 22580312
- SLC7A1 (solute carrier family 7 member 1): PMID 22959015, 23466280, 22231370, 21528708, 21276001, 20608508
- SNRPB (small nuclear ribonucleoprotein polypeptides B and B1): PMID 22054572, 20015934, 20382468, 21879546, 20303661, 24289002
- SOD1 (superoxide dismutase 1): PMID 20423893, 20423893, 22879777, 24061850, 24279610, 19448978
- SPRR2A (small proline rich protein 2A): PMID 24368174, 23074023, 23492570, 22340942, 24130793, 23761102
- STATH (statherin): PMID 21692999, 22311499, 24652182, 22090715, 24339546, 23113183
- TAF8 (TATA-box binding protein associated factor 8): PMID 23621020, 21567807, 24659099, 24266892, 24760610, 22108584
- TBX1 (T-box transcription factor 1): PMID 22524007, 23598038, 23499093, 24245319, 21256673, 21704652
- TCOF1 (treacle ribosome biogenesis factor 1): PMID 23296661, 23098240, 23913300, 24279610, 24279610, 20518889
- TNF (tumor necrosis factor): PMID 20167013, 22351575, 23290099, 20334346, 20334346, 22728120
- TNPO1 (transportin 1): PMID 20103099, 22953837, 24607136, 24418147, 20441921, 22200305
- TP53 (tumor protein p53): PMID 21855885, 23192191, 24761875, 21885181, 23608671, 23070345
- TPM1 (tropomyosin 1): PMID 21590498, 23569834, 22393307, 22674459, 19669930
- TRAP1 (TNF receptor associated protein 1): PMID 24207076, 22393307, 20708767, 22543724, 23188110, 19954843
- TRAPPC9 (trafficking protein particle complex subunit 9): PMID 21637931, 22606705, 22012825, 22012825, 20730937, 23744741
- TSC1 (TSC complex subunit 1): PMID 20652448, 21901275, 24761875, 22002125, 24939707, 22371043
- TTR (transthyretin): PMID 23343621, 21147258, 20116281, 23633652, 24180271, 23381678
- TUBE1 (tubulin epsilon 1): PMID 20602472, 20187967, 20110359, 23863454, 24088175, 22324413
- TXN (thioredoxin): PMID 23215659, 22104267, 20973553, 20082221, 22081312, 22081312
- TYR (tyrosinase): PMID 22996308, 21687965, 24629948, 24031800, 22328260, 19947974
- VEGFA (vascular endothelial growth factor A): PMID 21091632, 24472554, 25055032, 22172637, 22493182, 23213974
- VIM (vimentin): PMID 23994668, 20602472, 25049514, 24967582, 23863454, 24088175
